Organism: Mus musculus
Source: Alliance of Genome Resources disease annotations
Evidence codes: IEA electronic annotation; TAS traceable author statement

Associated genes (4):
- Cryaa (crystallin, alpha A): implicated via orthology, IEA based on l(2)efl (Dme)
- Cryab (crystallin, alpha B): implicated, TAS (Tg(Myh6-Cryab*R120G)708Rbns) PMID:11440982; TAS (Tg(Myh6-CRYAB*R120G)7302Ijb) PMID:17693254; TAS (Cryab<tm1.1Ady>) PMID:21445271 | implicated via orthology, IEA based on CRYAB (Hsa), l(2)efl (Dme)
- Hspb2 (heat shock protein family B (small) member 2): implicated via orthology, IEA based on l(2)efl (Dme)
- Hspb6 (heat shock protein family B (small) member 6): implicated via orthology, IEA based on l(2)efl (Dme)

Disease: adult-onset myofibrillar myopathy 2A
A myofibrillar myopathy that has material basis in heterozygous mutation in the alpha-B-crystallin gene on chromosome 11q23.
Identifier: DOID:0080093
Synonyms: alpha-B crystallinopathy; cardioskeletal myopathy, desmin-related, with cataract; desmin-related myopathy, associated with mutation in the CRYAB gene; MFM2; myofibrillar myopathy 2; myofibrillar myopathy, alpha-B crystallin-related
Parent terms: is a cardiomyopathy; is a autosomal dominant disease; is a myofibrillar myopathy; is a cataract
